# ubiquitin-ubiquitin ligase activity

Organism: Mus musculus
Source: Gene Ontology annotations
Aspect: molecular function
Evidence codes: IBA biological aspect of ancestor; IDA direct assay; IEA electronic annotation; ISO sequence orthology; ISS sequence or structural similarity

Isoenergetic transfer of ubiquitin from one protein to an existing ubiquitin chain via the reaction X-ubiquitin + Y-ubiquitin = Y-ubiquitin-ubiquitin + X, where both the X-ubiquitin and Y-ubiquitin-ubiquitin linkages are thioester bonds between the C-terminal glycine of ubiquitin and a sulfhydryl side group of a cysteine residue.

Genes annotated directly (11):
- Prpf19 (pre-mRNA processing factor 19): enables, ISO; IEA
- Ube4b (ubiquitination factor E4B): enables, IDA PMID:11435423; IDA PMID:20017557; IEA; IBA; 1 more
- Anapc11 (anaphase promoting complex subunit 11): enables, ISO
- Trip12 (thyroid hormone receptor interactor 12): enables, ISO
- Stub1 (STIP1 homology and U-Box containing protein 1): enables, IDA PMID:11435423
- Rbx1 (ring-box 1): enables, ISO; IEA
- Ube4a (ubiquitination factor E4A): enables, IDA PMID:11435423; IEA; IBA
- Ubr5 (ubiquitin protein ligase E3 component n-recognin 5): enables, IBA; ISO
- Ppil2 (peptidylprolyl isomerase (cyclophilin)-like 2): enables, ISO; ISS; IEA
- Ubox5 (U box domain containing 5): enables, IDA PMID:11435423; IBA
- Huwe1 (HECT, UBA and WWE domain containing 1): enables, ISO

Genes annotated directly: enables, IEA; ISO (5):
- Itch (itchy, E3 ubiquitin protein ligase)
- Traf6 (TNF receptor-associated factor 6)
- Ube2k (ubiquitin-conjugating enzyme E2K)
- Amfr (autocrine motility factor receptor)
- Peli1 (pellino 1)

Identifier: GO:0034450
Synonyms: E4
Parent terms: is a ubiquitin protein ligase activity
